# inositol 1,4,5 trisphosphate binding (GO:0070679)

Organism: Homo sapiens
Source: miEAA, GO Annotations indirect mature

microRNAs (159):
hsa-miR-26b-5p, hsa-miR-30b-3p, hsa-miR-3689d, hsa-miR-3650, hsa-miR-7851-3p, hsa-miR-15a-5p, hsa-miR-128-3p, hsa-miR-6130, hsa-miR-6747-3p, hsa-miR-196b-5p, hsa-miR-4672, hsa-miR-4803, hsa-miR-466, hsa-miR-7847-3p, hsa-miR-663a, hsa-miR-4793-5p, hsa-miR-196a-5p, hsa-miR-1908-5p, hsa-miR-124-3p, hsa-miR-340-5p, hsa-miR-106a-5p, hsa-miR-877-3p, hsa-miR-4739, hsa-miR-6880-5p, hsa-miR-6133,
hsa-miR-6134, hsa-miR-377-5p, hsa-miR-652-3p, hsa-miR-3689a-3p, hsa-miR-1321, hsa-miR-7159-3p, hsa-miR-215-5p, hsa-miR-32-5p, hsa-miR-130b-3p, hsa-miR-15b-5p, hsa-miR-6736-3p, hsa-miR-548z, hsa-miR-6799-5p, hsa-miR-187-3p, hsa-miR-589-3p, hsa-miR-367-3p, hsa-miR-4722-3p, hsa-miR-765, hsa-miR-6086, hsa-miR-4653-3p, hsa-miR-6733-5p, hsa-miR-500b-3p, hsa-miR-4643, hsa-miR-4295, hsa-miR-33a-5p,
hsa-miR-486-3p, hsa-miR-6129, hsa-miR-6785-5p, hsa-miR-4325, hsa-miR-574-5p, hsa-miR-3689c, hsa-miR-3937, hsa-miR-32-3p, hsa-miR-195-5p, hsa-miR-4660, hsa-miR-454-3p, hsa-miR-527, hsa-miR-6775-5p, hsa-miR-6516-5p, hsa-miR-3163, hsa-miR-335-5p, hsa-miR-130a-3p, hsa-miR-181a-2-3p, hsa-miR-615-3p, hsa-miR-124-5p, hsa-miR-92b-3p, hsa-miR-455-3p, hsa-miR-320a-3p, hsa-miR-192-5p, hsa-miR-34c-5p,
hsa-miR-548ac, hsa-miR-3150b-3p, hsa-miR-548d-3p, hsa-miR-19a-3p, hsa-miR-4482-3p, hsa-miR-6787-5p, hsa-miR-301b-3p, hsa-miR-301a-3p, hsa-miR-6127, hsa-miR-4470, hsa-miR-1273h-5p, hsa-miR-3192-5p, hsa-miR-6739-5p, hsa-miR-6779-5p, hsa-miR-4728-5p, hsa-miR-92a-3p, hsa-miR-4666a-5p, hsa-miR-3177-5p, hsa-miR-23b-3p, hsa-miR-191-5p, hsa-miR-6752-3p, hsa-miR-4491, hsa-miR-25-3p, hsa-miR-6780a-5p, hsa-miR-6883-5p,
hsa-miR-424-5p, hsa-miR-4436b-5p, hsa-miR-33b-5p, hsa-miR-508-5p, hsa-miR-6509-3p, hsa-miR-211-5p, hsa-miR-548bb-3p, hsa-miR-6734-3p, hsa-miR-34b-3p, hsa-miR-494-3p, hsa-miR-448, hsa-miR-4784, hsa-miR-29b-2-5p, hsa-miR-4789-3p, hsa-miR-6789-3p, hsa-miR-96-5p, hsa-miR-3153, hsa-miR-5197-3p, hsa-miR-3941, hsa-miR-221-3p, hsa-miR-7106-5p, hsa-miR-3689b-3p, hsa-miR-140-3p, hsa-miR-16-5p, hsa-miR-5684,
hsa-miR-1913, hsa-miR-363-3p, hsa-miR-7703, hsa-miR-6515-3p, hsa-miR-4455, hsa-miR-449a, hsa-miR-6851-5p, hsa-miR-935, hsa-miR-6727-3p, hsa-miR-576-3p, hsa-miR-493-5p, hsa-miR-6890-3p, hsa-miR-204-5p, hsa-miR-6873-5p, hsa-miR-6867-5p, hsa-miR-149-3p, hsa-miR-4756-5p, hsa-miR-3667-3p, hsa-miR-5090, hsa-miR-744-5p, hsa-miR-4328, hsa-miR-518a-5p, hsa-miR-4313, hsa-miR-3666, hsa-miR-548h-3p,
hsa-miR-4657, hsa-miR-324-5p, hsa-miR-1226-3p, hsa-miR-4671-3p, hsa-miR-324-3p, hsa-miR-3925-3p, hsa-miR-26a-5p, hsa-miR-4510, hsa-miR-19b-3p
